Cell type: Myotube, Muscle
Species: Homo sapiens
Database: CellMarker 2.0
Cell Ontology: CL:0002372
Papers: Single-nucleus RNA-seq of differentiating human myoblasts reveals the extent of fate heterogeneity. Nucleic acids research 2016 (PMID 27566152)
Tissue: Muscle
Condition: normal

Marker genes (4):
- MYBPH (myosin binding protein H): single-cell sequencing (PMID 27566152)
- TTN (titin): single-cell sequencing (PMID 27566152)
- MYH3 (myosin heavy chain 3): single-cell sequencing (PMID 27566152)
- MYOG (myogenin): single-cell sequencing (PMID 27566152)
